PDIK1L
Homo sapiens, miEAA, NPInter mature

microRNAs (84):
- hsa-miR-103a-2-5p
- hsa-miR-107
- hsa-miR-1178-3p
- hsa-miR-1179
- hsa-miR-1208
- hsa-miR-1299
- hsa-miR-1301-3p
- hsa-miR-1305
- hsa-miR-130a-3p
- hsa-miR-130b-3p
- hsa-miR-133a-3p
- hsa-miR-133b
- hsa-miR-135a-3p
- hsa-miR-140-3p
- hsa-miR-15a-3p
- hsa-miR-15b-3p
- hsa-miR-16-1-3p
- hsa-miR-188-3p
- hsa-miR-193a-3p
- hsa-miR-193b-3p
- hsa-miR-195-3p
- hsa-miR-19a-3p
- hsa-miR-19b-1-5p
- hsa-miR-208a-3p
- hsa-miR-208b-3p
- hsa-miR-22-3p
- hsa-miR-26a-1-3p
- hsa-miR-26a-2-3p
- hsa-miR-29a-3p
- hsa-miR-29b-2-5p
- hsa-miR-29c-3p
- hsa-miR-301a-3p
- hsa-miR-301b-3p
- hsa-miR-3074-3p
- hsa-miR-3132
- hsa-miR-3133
- hsa-miR-3143
- hsa-miR-3157-5p
- hsa-miR-335-3p
- hsa-miR-361-3p
- hsa-miR-3666
- hsa-miR-367-3p
- hsa-miR-369-3p
- hsa-miR-409-3p
- hsa-miR-423-3p
- hsa-miR-424-3p
- hsa-miR-425-3p
- hsa-miR-4263
- hsa-miR-4272
- hsa-miR-4291
- hsa-miR-4295
- hsa-miR-449b-3p
- hsa-miR-450b-3p
- hsa-miR-454-3p
- hsa-miR-488-3p
- hsa-miR-490-3p
- hsa-miR-497-3p
- hsa-miR-499a-3p
- hsa-miR-508-3p
- hsa-miR-511-5p
- hsa-miR-512-3p
- hsa-miR-514a-3p
- hsa-miR-514b-3p
- hsa-miR-543
- hsa-miR-548c-3p
- hsa-miR-548l
- hsa-miR-549a-3p
- hsa-miR-561-3p
- hsa-miR-578
- hsa-miR-579-3p
- hsa-miR-588
- hsa-miR-590-3p
- hsa-miR-605-5p
- hsa-miR-628-3p
- hsa-miR-634
- hsa-miR-641
- hsa-miR-646
- hsa-miR-6838-5p
- hsa-miR-6866-3p
- hsa-miR-7-1-3p
- hsa-miR-7-2-3p
- hsa-miR-873-5p
- hsa-miR-9-3p
- hsa-miR-922
